Organism: Homo sapiens
Source: Harmonizome dataset Pathway Commons Protein-Protein Interactions
Set type: interacting protein
Association: protein-protein associations from low-throughput or high-throughput protein-protein interaction data
Measurement: association by data aggregation

Genes (22):
LDHAL6B, HSPD1, C11orf58, NAGK, MVD, CSE1L, SMS, EIF5A, GNS, RPS6KA3, KYNU, SORD, UBC, BCCIP, DLG4, AKT1, DLG1, GLS, PEPD, SNTA1, DLG3, NHERF1

Gene set: GDA
guanine deaminase. This gene encodes an enzyme responsible for the hydrolytic deamination of guanine. Studies in rat ortholog suggest this gene plays a role in microtubule assembly. Multiple transcript variants encoding different isoforms have been found for this gene. [provided by RefSeq, Nov 2011] (NCBI Entrez Gene Database, 9615)
Link: http://www.ncbi.nlm.nih.gov/gene/9615
